# SP110 (SP110 nuclear body protein)

Organism: Homo sapiens
Source: ChEA3 tissue library, innate immunity
Content: genes co-expressed with the factor in samples of this tissue

Co-expressed genes (300):
XAF1, SP100, OAS2, MX1, TRIM22, STAT2, EPSTI1, RUBCN, MX2, RTCB, USP18, UBE2L6, IFI35, NMI, OAS1, TAP1, TRIM5, PNPT1, EIF2AK2, TRANK1, IFIT5, PARP9, PHF11, STX17, HERC5,
DDX60, DTX3L, HERC6, CMTR1, HESX1, PARP14, SP140L, IFIT3, DHX58, APOBEC3F, FBXO6, CASP10, MASTL, IFI44, SHFL, CMPK2, CGAS, ZNF200, ISG20, CNP, PI4K2B, VRK2, IFIH1, DYNLT1, TMEM268,
TRIM26, NT5C3A, ANO7L1, LAP3, TOX4, PLSCR1, PML, XRN1, CD38, SAMD9, CARINH, PSMA2, GMPR, NCOA7, RTP4, INTS12, RIGI, MOV10, IFI44L, RBCK1, CLEC2D, TINF2, SAMD9L, USP15, STAT3,
OAS3, PARP10, ZNFX1, IFIT1, TDRD7, NDUFA9, TTC38, TRIM21, PARP12, RSAD2, ZNF107, MCOLN2, GTPBP1, PDGFRL, TRIM14, IRF9, HLA-E, TNFSF10, SMU1, BLZF1, IFI16, HLA-F, SLFN12, TRIM34, TRIM25,
SLC38A5, RNF213, APOL2, TAP2, SERPINB9, PSMB8, ADAR, STAT1, OASL, TLK2, SRGAP2, IFIT2, PSMA4, MICB, CCDC200, UBA7, TOR1B, CTNNBL1, EXOSC9, APOL1, IRF7, RP11-75L1.2, ETV7, DUSP5, ATP10A,
CHRNB1, STAP1, EBAG9, EAF2, IL15, NUP54, HAPLN3, MLKL, RNF31, ZNF277, CASP7, GTF2B, APOL6, RAB29, FBXO7, HELZ2, IRF2, ITIH4, CCR7, NLRC5, BATF2, PABIR3, SWT1, BAG1, TRAFD1,
SLFN5, NAPA, GSDMD, C3orf38, NOD1, SLC25A28, PARP11, RNF144B, FYTTD1, TLR7, SLAMF7, LYSMD2, AIM2, RBM43, TREX1, IL15RA, TCAF2, TRADD, RABGAP1L, BAZ1A, POLR3C, BTN3A3, DNAH12, SERPINB1, RHOH,
ZNG1B, IFITM1, ARHGAP25, TMEM140, GBP1P1, IKZF2, IL7, KDM6A, CYLD, CYRIA, DCP1A, CFLAR, ZC3HAV1, TMEM62, TNFSF13B, KCTD14, IRF1, PHACTR4, BCL2L13, ATF7IP2, C21orf91, GBP4, IGFBP4, PRPF3, ACOT9,
STOML1, NUDCD1, CASP4, RCSD1, C17orf67, SEC61B, GPR180, AC241585.1, JAK2, DDX52, MYD88, APOBEC3G, NUP62, GCNT2, KIAA0040, N4BP2L1, MRPS31, RPS6KC1, S1PR1, ACOX3, AL078584.1, HDX, RMC1, CLECL1, RNF19B,
BLVRA, IL12RB1, IL27, RUMY1, GCH1, IL10RA, TMEM106A, TRIM38, HYLS1, IFITM3, SP140, NR6A1, PMAIP1, FXYD3, RBM23, JAK3, ZNF385C, PARP15, PSMA3, DDX60L, MEFV, GPR132, FAM111A, SPMIP4, AGGF1P8,
ISG15, CDC42EP2, TMEM229B, XXBAC-BPG246D15.9, FBXL8, RP11-468E2.4, HSH2D, PPP3CC, VRK3, STK17A, SMTNL1, ZBTB42, CH17-472G23.2, ARHGAP27, GRAMD2B, CDC73, GALNT3, MAGEA10, TASL, SH2D3A, RNF114, PSMB9, STAT4, JADE2, LIPE,
RNF216P1, RIPK1, PLEKHN1, RP11-686D22.3, RP11-1036E20.7, TXK, RELA, CR1L, ZNF350, CORIN, GBP2, TENT2, BET1, CDC14A, SCLT1, TRAF3IP2, APOBEC3C, DDX59, STIMATE-MUSTN1, ARID5A, PSME2, PTPN2, C4orf33, SOCS1, GEN1
